Lysinibacillus sphaericus C3-41: curated Gene Ontology annotations
Source: UniProt-GOA
Evidence codes: EXP inferred from experiment; ISS sequence or structural similarity

(S)-2-hydroxy-acid oxidase activity (molecular function, GO:0003973)
- Bsph_0911 (L-lactate oxidase): enables, EXP PMID:34555022

L-lactate oxidase activity (molecular function, GO:0120572)
- Bsph_0911: enables, EXP PMID:34555022

glycine-tRNA ligase activity (molecular function, GO:0004820)
- glyQS (Glycine--tRNA ligase): enables, ISS

protein dimerization activity (molecular function, GO:0046983)
- glyQS: enables, ISS
